Structure: posterior semicircular canal epithelium
Species: Mus musculus
Database: Alliance of Genome Resources curated wild-type expression
Identifier: EMAPA:17298
Parent terms: is a semicircular canal epithelium; part of posterior semicircular canal
Aspect: anatomical structure

Genes expressed here (9):
- Heyl (hairy/enhancer-of-split related with YRPW motif-like): (TS23, RNA in situ) PMID:18291358
- Hey1 (hairy/enhancer-of-split related with YRPW motif 1): (TS23, RNA in situ) PMID:18291358
- Gfi1 (growth factor independent 1 transcription repressor): (TS21, knock-in reporter) PMID:31077553; (TS24, knock-in reporter) PMID:31077553; 3 more
- Zbtb11 (zinc finger and BTB domain containing 11): (TS21, RNA in situ) PMID:15031101
- Myo6 (myosin VI): (TS23, immunohistochemistry) PMID:18291358
- Cyp26a1 (cytochrome P450, family 26, subfamily a, polypeptide 1): (TS20, RNA in situ) PMID:10354487
- Hmx3 (H6 homeobox 3): (TS21, knock-in reporter) PMID:9435283
- Hmx2 (H6 homeobox 2): (TS26, knock-in reporter) PMID:11748138
- Lhx3 (LIM homeobox protein 3): (TS23, immunohistochemistry) PMID:31077553
